REV1 (Homo sapiens): relations recorded in curated interaction databases

REV1 interacts with ATG16L1 (BioGRID) [PMID 30196744]; BRCA1 (BioGRID) [PMID 23901102]; CDC27 (BioGRID) [PMID 23287467]; CLK1 (BioGRID) [PMID 26167880]; ESR2 (BioGRID) [PMID 29509190]; FAAP20 (IntAct/BioGRID) [PMID 22266823, 26318859]; FANCD2 (BioGRID) [PMID 26187992]; FANCI (BioGRID) [PMID 26187992]; FHL2 (IntAct/BioGRID/HPRD) [PMID 10906324]; H1-2 (IntAct/BioGRID) [PMID 30021884]; HSP90AA1 (BioGRID) [PMID 21690293]; HSP90AB1 (BioGRID) [PMID 21690293]; MAD2L2 (BIND/IntAct/BioGRID/HPRD) [PMID 11485998, 12529368, 15189446, 15380106, 20164194, 21690293 and 8 more]; MSH2 (BioGRID) [PMID 24038355]; PCNA (BioGRID) [PMID 21690293, 23761444, 25614517]; PIAS4 (BioGRID) [PMID 25614517]; POLD3 (BioGRID) [PMID 23254330, 26982350]; POLDIP2 (BioGRID) [PMID 20554254]; POLH (BIND/IntAct/BioGRID/HPRD) [PMID 15189446, 15380106, 16824193, 19170759, 21690293, 22691049 and 2 more]; POLI (BIND/BioGRID/HPRD) [PMID 15189446, 19170759, 30886224]; POLK (BIND/BioGRID/HPRD) [PMID 15189446, 15380106, 19170759, 22859295, 26903512, 26982350]; POLL (HPRD) [PMID 14657033]; PRKN (BioGRID) [PMID 35256949]; RAD18 (HPRD) [PMID 16824193]; RELA (BioGRID) [PMID 25331947].
REV1 interacts with REV3L (IntAct/BioGRID/HPRD) [PMID 15189446, 20164194, 21926160, 22828282, 30111544]; RIGI (BioGRID) [PMID 32513696]; SLX4 (BioGRID) [PMID 37071664]; TP53 (BioGRID) [PMID 25614517]; TSC22D2 (BioGRID) [PMID 27337956]; TUBB (HPRD) [PMID 16824193]; TUFM (IntAct/BioGRID) [PMID 30021884]; UBC (BioGRID) [PMID 21690293, 31699778]; UBE2A (HPRD) [PMID 16824193]; UBE2B (HPRD) [PMID 16824193].
REV1 is in a complex with MAD2L2 (CORUM) [PMID 23143872]; POLK (CORUM) [PMID 23143872]; REV3L (CORUM) [PMID 23143872].